# Mevalonic Acid

Organism: Homo sapiens
Source: Harmonizome dataset CTD Gene-Chemical Interactions
Set type: chemical
Association: gene-chemical associations by manual literature curation
Measurement: association by literature curation

A dihydroxy monocarboxylic acid comprising valeric acid having two hydroxy groups at the 3- and 5-positions together with a methyl group at the 3-position. (Chemical Entities of Biological Interest Ontology, CHEBI_25351)

Genes (64):
- AGT (angiotensinogen)
- BBC3 (BCL2 binding component 3)
- BCAR1 (BCAR1 scaffold protein, Cas family member)
- BCL2 (BCL2 apoptosis regulator)
- BCL2L1 (BCL2 like 1)
- BID (BH3 interacting domain death agonist)
- CACNA1C (calcium voltage-gated channel subunit alpha1 C)
- CACNA1H (calcium voltage-gated channel subunit alpha1 H)
- CASP3 (caspase 3)
- CASP7 (caspase 7)
- CASP8 (caspase 8)
- CASP9 (caspase 9)
- CD40 (CD40 molecule)
- CD44 (CD44 molecule (IN blood group))
- CENPF (centromere protein F)
- DDB2 (damage specific DNA binding protein 2)
- DGAT1 (diacylglycerol O-acyltransferase 1)
- EDN1 (endothelin 1)
- EGFR (epidermal growth factor receptor)
- FBXO32 (F-box protein 32)
- HLA-DRA (major histocompatibility complex, class II, DR alpha)
- HMGCR (3-hydroxy-3-methylglutaryl-CoA reductase)
- ICAM1 (intercellular adhesion molecule 1)
- IL12B (interleukin 12B)
- IL1B (interleukin 1 beta)
- IL6 (interleukin 6)
- JAK1 (Janus kinase 1)
- JAK2 (Janus kinase 2)
- LEP (leptin)
- MAPK1 (mitogen-activated protein kinase 1)
- MAPK3 (mitogen-activated protein kinase 3)
- MMP1 (matrix metallopeptidase 1)
- MMP9 (matrix metallopeptidase 9)
- MUC5AC (mucin 5AC, oligomeric mucus/gel-forming)
- NFE2L2 (NFE2 like bZIP transcription factor 2)
- NFKB1 (nuclear factor kappa B subunit 1)
- NFKBIA (NFKB inhibitor alpha)
- NOS2 (nitric oxide synthase 2)
- PARP1 (poly(ADP-ribose) polymerase 1)
- PCYT1A (phosphate cytidylyltransferase 1A, choline)
- PDGFB (platelet derived growth factor subunit B)
- PLAT (plasminogen activator, tissue type)
- PPARA (peroxisome proliferator activated receptor alpha)
- PRKCD (protein kinase C delta)
- PXN (paxillin)
- RAC1 (Rac family small GTPase 1)
- RAP1A (RAP1A, member of RAS oncogene family)
- RELA (RELA proto-oncogene, NF-kB subunit)
- RETN (resistin)
- RHOA (ras homolog family member A)
- RHOB (ras homolog family member B)
- RXRA (retinoid X receptor alpha)
- SELE (selectin E)
- SOD2 (superoxide dismutase 2)
- SREBF2 (sterol regulatory element binding transcription factor 2)
- STAT1 (signal transducer and activator of transcription 1)
- STAT3 (signal transducer and activator of transcription 3)
- TFRC (transferrin receptor)
- TH (tyrosine hydroxylase)
- TNF (tumor necrosis factor)
- TNFRSF4 (TNF receptor superfamily member 4)
- TNFSF10 (TNF superfamily member 10)
- TNFSF4 (TNF superfamily member 4)
- VEGFA (vascular endothelial growth factor A)

Link: http://ctdbase.org/detail.go?type=chem&acc=D008798
